Sleep disturbances
Homo sapiens, DisGeNET, all sources

UMLS: C0037317
Class: Sign or Symptom

Score 0.1 to 0.3 (192):
MECP2, SNCA, GNAO1, ATXN3, PRNP, SLC2A1, CDKL5, RAI1, SATB2, ATXN10, MBD5, ASXL3, LRRK2, ADH1C, AGA, ASPA, CAMK2B, CAPN3, CTNNB1, DBH, DCTN1, DDC, SARDH, DYNC1H1, EEF1A2,
EIF4G1, EML1, BPTF, FGFR1, FOXG1, FLII, FLT1, GBA1, GCH1, GLRA1, GLRB, GLUD2, GNS, GRIA3, GRIK2, HDC, HNMT, NDST1, IDUA, KCNA1, MAPT, KMT2A, NAGLU, NDP, NEUROD2,
NR4A2, OTX2, PIGC, POU1F1, PPT1, PROP1, RAD21, RPS6KA3, CLIP1, SARS1, ATXN2, ATXN8OS, SCN2A, SCN8A, SGSH, ST3GAL3, SLC18A2, SMARCC2, SOX2, SOX3, SPR, STXBP1, TBP, TCF20, TFAP2B,
THRA, THRB, NKX2-1, TRHR, TRIO, TSHB, TSHR, SLC35A2, EZR, WFS1, USP7, EPM2A, TUSC3, LHX3, SMC1A, PRSS12, CASK, CDK13, CRADD, HESX1, PIGQ, USP8, SMC3, AIFM1, SLC6A5,
AIMP1, MED23, TECR, GABBR2, SNCAIP, HDAC4, ARNT2, MED13, GPHN, WARS2, SLC9A6, DEAF1, CORIN, STAG2, KDM5B, WDR4, SEPTIN9, LIAS, WDR45, MAN1B1, PNKP, DHX30, TNIK, IQSEC2, SPART,
VPS13A, DNAJC13, WASHC4, ADNP, FRRS1L, FBXO7, NIPBL, RTTN, SIN3A, GIGYF2, HIBCH, BSCL2, CYFIP2, DCPS, SLC45A1, NSDHL, SEPSECS, CRBN, PIGP, RSRC1, WAC, AHI1, CC2D1A, NSUN2, PHIP,
LINS1, SETD5, ATAD3A, VPS35, HDAC8, FMN2, FERRY3, GATAD2B, CHD8, EPG5, FIGNL1, CDH23, IRF2BPL, MBOAT7, GNPTAB, RNASEH2B, SLC25A22, FBXO31, EHMT1, ZC3H14, PGAP1, EDC3, NAA15, LMAN2L, TRIM8,
MED25, TRAPPC9, ATAD1, LHX4, SLITRK1, METTL23, PROKR2, IRAK1BP1, HGSNAT, B3GALNT2, SIK1, AFG2A, ARX, STOX1, MFSD8, NHLRC1, CISD2

Score below 0.1, mostly text-mined (119):
- HCRT (hypocretin neuropeptide precursor)
- APOE (apolipoprotein E)
- CLOCK (clock circadian regulator)
- CRP (C-reactive protein)
- IL6 (interleukin 6)
- PER3 (period circadian regulator 3)
- SLC6A4 (solute carrier family 6 member 4)
- TIMELESS (timeless circadian regulator)
- PDSS2 (decaprenyl diphosphate synthase subunit 2)
- COPD (Pulmonary disease, chronic obstructive, severe early-onset)
- BMAL1 (basic helix-loop-helix ARNT like 1)
- COMT (catechol-O-methyltransferase)
- DRD4 (dopamine receptor D4)
- FMR1 (fragile X messenger ribonucleoprotein 1)
- LRP2 (LDL receptor related protein 2)
- MAOA (monoamine oxidase A)
- ATXN1 (ataxin 1)
- MCF2L (MCF.2 cell line derived transforming sequence like)
- REM1 (RRAD and GEM like GTPase 1)
- ACHE (acetylcholinesterase (Yt blood group))
- ACP5 (acid phosphatase 5, tartrate resistant)
- AGRP (agouti related neuropeptide)
- AHR (aryl hydrocarbon receptor)
- ALDH2 (aldehyde dehydrogenase 2 family member)
- AMH (anti-Mullerian hormone)
- AVP (arginine vasopressin)
- AVPR1A (arginine vasopressin receptor 1A)
- BBS2 (Bardet-Biedl syndrome 2)
- BCHE (butyrylcholinesterase)
- BDNF (brain derived neurotrophic factor)
- CA1 (carbonic anhydrase 1)
- CACNA1C (calcium voltage-gated channel subunit alpha1 C)
- FLVCR2 (FLVCR choline and putative heme transporter 2)
- CDR1 (cerebellar degeneration related 1)
- CECR (cat eye syndrome chromosome region)
- CSE1L (chromosome segregation 1 like)
- CSF1R (colony stimulating factor 1 receptor)
- CSF2 (colony stimulating factor 2)
- CSN1S1 (casein alpha s1)
- CST3 (cystatin C)
- ACE (angiotensin I converting enzyme)
- DRD1 (dopamine receptor D1)
- DRD3 (dopamine receptor D3)
- SLC29A1 (solute carrier family 29 member 1 (Augustine blood group))
- ESR1 (estrogen receptor 1)
- FANCC (FA complementation group C)
- FLG (filaggrin)
- MTOR (mechanistic target of rapamycin kinase)
- GAD1 (glutamate decarboxylase 1)
- GC (GC vitamin D binding protein)
- GH1 (growth hormone 1)
- GLI2 (GLI family zinc finger 2)
- NR3C1 (nuclear receptor subfamily 3 group C member 1)
- HCRTR2 (hypocretin receptor 2)
- HLA-DQB1 (major histocompatibility complex, class II, DQ beta 1)
- HLA-DQB2 (major histocompatibility complex, class II, DQ beta 2)
- IDS (iduronate 2-sulfatase)
- IFNA2 (interferon alpha 2)
- IGF1 (insulin like growth factor 1)
- IL1B (interleukin 1 beta)
- IL4 (interleukin 4)
- EIF6 (eukaryotic translation initiation factor 6)
- KCNJ11 (potassium inwardly rectifying channel subfamily J member 11)
- LAMC2 (laminin subunit gamma 2)
- LMNA (lamin A/C)
- LTBP3 (latent transforming growth factor beta binding protein 3)
- SMCP (sperm mitochondria associated cysteine rich protein)
- MEIS1 (Meis homeobox 1)
- MTR (5-methyltetrahydrofolate-homocysteine methyltransferase)
- MTNR1B (melatonin receptor 1B)
- NBN (nibrin)
- NFKB2 (nuclear factor kappa B subunit 2)
- NHS (NHS actin remodeling regulator)
- P2RX7 (purinergic receptor P2X 7)
- PAX6 (paired box 6)
- PER1 (period circadian regulator 1)
- PLXNA2 (plexin A2)
- PNN (pinin, desmosome associated protein)
- PRL (prolactin)
- PSG2 (pregnancy specific beta-1-glycoprotein 2)
- PSG3 (pregnancy specific beta-1-glycoprotein 3)
- REN (renin)
- BRD2 (bromodomain containing 2)
- SCN1A (sodium voltage-gated channel alpha subunit 1)
- SLC6A3 (solute carrier family 6 member 3)
- STAC (SH3 and cysteine rich domain)
- TNF (tumor necrosis factor)
- TPI1 (triosephosphate isomerase 1)
- TSC1 (TSC complex subunit 1)
- UMOD (uromodulin)
- VEGFA (vascular endothelial growth factor A)
- VIP (vasoactive intestinal peptide)
- XPO1 (exportin 1)
- PAX8 (paired box 8)
- ARHGEF5 (Rho guanine nucleotide exchange factor 5)
- SRPX (sushi repeat containing protein X-linked)
- ARTN (artemin)
- KL (klotho)
- RBM12 (RNA binding motif protein 12)
- IGSF6 (immunoglobulin superfamily member 6)
- KAT5 (lysine acetyltransferase 5)
- PRSS21 (serine protease 21)
- PSIP1 (PC4 and SRSF1 interacting protein 1)
- HAVCR1 (hepatitis A virus cellular receptor 1)
- NLGN3 (neuroligin 3)
- SIAE (sialic acid acetylesterase)
- MOCOS (molybdenum cofactor sulfurase)
- PLXNA3 (plexin A3)
- ZC4H2 (zinc finger C4H2-type containing)
- NPDC1 (neural proliferation, differentiation and control 1)
- ASPSCR1 (ASPSCR1 tether for SLC2A4, UBX domain containing)
- OPN4 (opsin 4)
- DDX53 (DEAD-box helicase 53)
- NALCN (sodium leak channel, non-selective)
- IGLON5 (IgLON family member 5)
- PLF (Pulmonary function)
- NPS (neuropeptide S)
- SNORD116@
- PTLS (Potocki-Lupski syndrome)
